AMHR2
Homo sapiens, Harmonizome dataset KEA Substrates of Kinases

anti-Mullerian hormone receptor, type II. This gene encodes the receptor for the anti-Mullerian hormone (AMH) which, in addition to testosterone, results in male sex differentiation. AMH and testosterone are produced in the testes by different cells and have different effects. Testosterone promotes the development of male genitalia while the binding of AMH to the encoded receptor prevents the development of the mullerian ducts into uterus and Fallopian tubes. Mutations in this gene are associated with persistent Mullerian duct syndrome type II. Alternatively spliced transcript variants encoding different isoforms have been identified. [provided by RefSeq, Sep 2009] (NCBI Entrez Gene Database, 269)

Link: http://www.ncbi.nlm.nih.gov/gene/269
Set type: kinase
Association: substrate-kinase associations from low-throughput or high-throughput phosphoproteomics data
Measurement: association by data aggregation

Genes (1):
TGFBR1
